Organism: Homo sapiens
Source: Harmonizome dataset HMDB Metabolites of Enzymes
Set type: metabolite
Association: protein-metabolite associations by manual literature curation
Measurement: association by literature curation

Genes (103):
AASDH, ACAA1, ACAA2, ACAD10, ACAD11, ACAD8, ACAD9, ACADL, ACADM, ACADS, ACADSB, ACADVL, ACBD3, ACBD4, ACBD5, ACBD6, ACBD7, ACOT1, ACOT11, ACOT2, ACOT4, ACOT7, ACOT8, ACOT9, ACOX1,
ACOX2, ACOX3, ACOXL, ACSBG1, ACSBG2, ACSF2, ACSF3, ACSL1, ACSL3, ACSL4, ACSL5, ACSL6, ACSM1, ACSM2A, ACSM2B, ACSM3, ACSM4, ACSM5, ACSM6, AGPAT1, AGPAT2, AGPAT3, AGPAT4, AGPAT5, ALDH6A1,
AWAT1, AWAT2, BAAT, BCKDHA, BCKDHB, BRD1, DBI, DBT, DGAT1, DGAT2, DGAT2L6, ECHS1, ECI2, EHHADH, FABP2, FABP3, FAR1, FAR2, GCDH, GLYAT, GLYATL1, GLYATL2, GNPAT, GPAM, GPAT2,
GPAT3, GPAT4, HADHA, HADHB, IVD, LCLAT1, LIPC, LPCAT1, LPCAT3, LPCAT4, MECR, MOGAT1, MOGAT2, MOGAT3, NUDT7, PECR, PPARA, PPARD, PPARG, SCD, SLC27A1, SLC27A2, SLC27A3, SLC27A4, SLC27A5,
SOAT1, SOAT2, TRMO

Gene set: (2E)-Decenoyl-CoA
An acyl-CoA oxoanion arising from deprotonation of the phosphate and diphosphate OH groups of trans-dec-2-enoyl-CoA; major species at pH 7.3. (Chemical Entities of Biological Interest Ontology, CHEBI_61406)
Link: http://www.hmdb.ca/metabolites/HMDB03948
